Organism: Homo sapiens
Source: Enrichr library Rare Diseases GeneRIF ARCHS4 Predictions
Set type: genes associated with a disease
Resource: https://www.ncbi.nlm.nih.gov/gene/about-generif

Genes (200):
ACIN1, ANP32A, AP1B1, APLN, ARAP3, ARHGAP30, ARHGEF2, ARHGEF6, ARID1A, ATP2A3, ATXN2L, BAG6, BAZ2A, BCL2, BCL6B, BTK, CABIN1, CAD, CAPRIN1, CBFA2T3, CBL, CBX2, CCAR2, CCDC88C, CD93,
CDH5, CELF2, CHERP, CLEC14A, CMTR1, CNOT1, CNOT3, CNTRL, CPSF1, CPSF7, CPXM1, CREBBP, CSK, DCAF15, DCHS1, DDX11, DDX17, DDX54, DENND4B, DIAPH1, DIDO1, DOCK2, DOCK8, EEF1G, EEF2,
EGFL7, EHMT2, EP300, EP400, EXOC7, FAM53B, FBXL19, FLT4, FUS, GATAD2A, GNAI2, GRK2, GRK6, GTF2I, GTF3C1, H1-10, HCFC1, HNRNPA0, HNRNPA1, HNRNPA3, HNRNPD, HNRNPK, HNRNPL, HNRNPM, HNRNPU,
HNRNPUL1, HTT, HUWE1, IKZF1, ILF3, INCENP, INPP5D, KDM3B, KDM5C, KHSRP, KIFC1, LBR, LCP1, LIG1, LMNB1, MACROH2A1, MAML1, MAP3K3, MAZ, MCM2, MCM3AP, MCM5, MCM7, MED12, MFNG,
MMRN2, MSI2, MSN, MTA2, MYO9B, NCAPD2, NCKAP1L, NIN, NONO, NOP53, NOP9, NOTCH1, NRROS, NSD2, NUP210, PARP1, PATZ1, PBX2, PCDH12, PHRF1, PIK3CG, PKN1, PLCB2, PLCG1, PLXND1,
POLD1, POLE, POLR2A, POM121, PPM1F, PPP6R1, PRKDC, PRMT1, PRMT2IP, PRPF8, PRR12, PRRC2A, PRRC2B, PTBP1, RALY, RASIP1, RASSF2, RAVER1, RB1, RBM10, RCC2, RCSD1, RNF169, RNF40, RNF44,
RP11-22B23.1, RRP1B, SAFB, SART1, SCARF1, SEC14L1, SEPTIN6, SEPTIN9, SF1, SF3A1, SF3A2, SF3B1, SFPQ, SH2D3C, SH3TC1, SHKBP1, SIPA1, SLC12A6, SMARCC1, SMARCD1, SNRNP200, SPN, SRCAP, SRRM2, SRRT,
SSH2, STAT5B, STRN4, SYK, TACC3, TBCD, TCF20, TCF3, TET3, TIE1, TOP2B, TOPBP1, TRIM28, TRRAP, TSPAN18, TYK2, U2AF2, UBA1, UBTF, UNC13D, WDR82, WIPF1, YBX1, ZMYM3, ZNF592

Set: Coffin syndrome 1
